# developmental and epileptic encephalopathy 72

Organism: Xenopus tropicalis
Source: Alliance of Genome Resources disease annotations
Evidence codes: IEA electronic annotation

A developmental and epileptic encephalopathy characterized by onset around 5 months of age of infantile spasms, hypsarrhythmia on EEG, and severely delayed psychomotor development with impaired or absent walking and language skills that has material basis in heterozygous mutation in the NEUROD2 gene on chromosome 17q12.

Associated genes (1):
- neurod2 (neuronal differentiation 2): implicated via orthology, IEA based on NEUROD2 (Hsa)

Identifier: DOID:0112208
Synonyms: DEE72; early infantile epileptic encephalopathy 72; EIEE72; NEUROD2-RELATED CONDITION
Parent terms: is a early infantile epileptic encephalopathy; is a autosomal dominant disease; is a developmental and epileptic encephalopathy
